Transcription factor: ZNF235 (zinc finger protein 235)
Species: Homo sapiens
Database: ChEA3 tissue library, brain
Content: genes co-expressed with the factor in samples of this tissue

Co-expressed genes (300):
OR2A4, RP11-167N4.5, RP11-430H12.2, RP11-492C2.1, NPEPPS, NPC1L1, CAPZA3, ANKRD10, PRPS1L1, ASNSP6, TMEM33, CSNK1A1, ALPK1, OR2A7, ERCC8, RNASEL, OR7E1P, AKR1B15, CDC42P4, LDHAL6DP, RP11-34H11.6, EPPIN, CTD-2207L17.1, RP11-702F3.2, RPL7L1P12,
RP4-635A23.4, DPYSL2, JADE1, RPL5P19, IL9RP4, MUSK, RDH16, TIGD1, RP11-3K24.3, SHPRH, RPS3AP24, FAM76A, RPS2P41, LDHAL6CP, PRSS27, LCLAT1, RP1-76C18.1, TOB1, PTEN, RP11-460G11.2, AC008072.1, AASS, SLC22A25, CASP2, CRLF3,
LINC02898, OPRM1, NFIA, MEP1A, PON2, SH2D4B, IGDCC4, SREK1, AGO3, CHCT1, AL133247.3, RFTN2, RPL17P19, RP11-157L3.11, AEBP2, CTD-2554C21.2, PPP6R3, SNRPGP10, SPMAP1, TMEM182, NFIB, PTPN7, TLK1, TFPI, SH2D3A,
CFAP69, SLFN12L, TTC39CP1, WFDC10A, IGKV1OR1-1, RP11-1017G21.3, GALR1, RP13-685P2.7, EYS, INTS6, RPS26P30, ZNF286A, POTEC, TCF23, OLA1P3, NCKAP1L, PTPRVP, WHAMMP2, SPATA6L, AP002962.1, SAXO2, EYA3, SLC5A1, ABCC9, HTRA4,
TMEM236, MTND4P5, AC092933.3, PARP15, SLC39A9, MTNR1A, RP11-299A16.1, TAS2R63P, HSPD1P11, CHP2, CYP1A2, ETNK1, SSR1, RP11-484L7.2, MARCKS, NPM1P10, ARID2, TPH2, RP11-453N18.1, ARHGAP15, PAFAH1B2, ADAMTS3, XRRA1, EFCAB3, TNFRSF9,
RAB5CP1, C6orf62, KNOP1P2, AL023806.1, ACSM2A, RP5-1055C14.6, SUMO2P8, HSD17B2, TNFAIP6, THRAP3, TEX35, KLHL28, RP11-203I2.2, SOX6, CH17-260O16.1, PGBD2, RGS13, HMGN1P28, HTN1, ITGB8, PNLIPP1, GADL1, ANKLE1, SOX11, KRT6B,
RP3-405J10.5, SLC35F1, ERO1A, SRSF6, CTC-281F24.3, SOX4, TECRL, NCMAP, FAM171B, ANKRD20A19P, MCOLN3, NGLY1, RASEF, ZNF518B, TCF4, DCLRE1C, SLC36A2, HNRNPA1P10, LRRC74B, ASB3, PDE6A, RP11-124L9.1, LSM12, PPIP5K2, LY9,
EIF4E, RP11-307A17.2, CDH26, OPRD1, HTN3, BCL11B, COLEC10, AC131263.1, MIER1, RO60, B3GALNT2P1, DELEC1, HYAL4, RAD52, DCUN1D1, TOGARAM2, NEK3, LCOR, AMD1P4, ZNF286B, NAIP, ETF1P1, ACSM2B, MMS22L, HAMP,
MYOM3, WFDC11, USP3, NHSL1, AC008173.1, RP11-526A4.1, OPN1SW, RP11-749H20.3, XXBAC-BPG637J10.3, AC139103.1, ZNF773, DYNAP, PIAS1, ZNF93, NDE1P2, SULT1C5P, HMGB1P19, RP4-635E18.9, PPP1CB, XX-CR54.1, KIR3DX1, RP11-758G22.1, PTPRZ1, CPN2, GOLGA2P8,
B3GALT1, CYSLTR1, PKD1L2, ZC3H11D, METTL14, TRPM8, ZNF518A, SRGAP2C, RARS2, RP11-113D6.10, GPR82, DDX5, CCDC122, WNK3, AKAP13, ADGRE2, C3orf70, PATE4, RP3-405J10.2, AC008565.1, ATP8B3, ZNF677, IAH1, SKIL, UMPS,
UGT2A1, ZNF451, SEMA3A, ZNF774, PCDHGA8, CASP14, IARS2P1, KCNE4, OR4A14P, CA12, RP11-478C6.5, CCL28, AK7, MIDEAS, TOR1AIP2, RP11-139K1.2, SALL3, ACKR2, ZSCAN30, RBM6, BCL11A, FNIP1, DAAM1, RP11-286N22.8, FGD4,
ASTN2, APOOP5, RNFT1, C4BPB, RP5-1000K24.2, CNOT9, POLR1G, RIBC2, SP4, CTC-421K24.1, MTRF1, USP31, IYD, CTCFL, ZNF562, NXF5, SNCAIP, REL, WDPCP, C1orf56, THOC2, SCLT1, OPHN1, CFAP107, ANKRD44
